increased adenoma incidence
Mus musculus (genes given as human orthologs), Harmonizome dataset MPO Gene-Phenotype Associations

greater than the expected number of a benign epithelial neoplasm with a glandular organization, occurring in a specific population in a given time period; this tumor type usually does not invade or infiltrate surrounding tissue but may remain a benign tumor or progress to malignancy (Mammalian Phenotype Ontology, MP_0010383)

Link: http://www.informatics.jax.org/searches/Phat.cgi?id=MP:0010383
Set type: phenotype
Association: gene-phenotype associations from phenotyping studies of knockout mice
Measurement: association by various assays depending on phenotype

Genes (94):
TSC1, RASSF1, TP73, MCM9, POLE, TNK1, CDKN2C, TLR2, ATM, CDX2, NKX2-8, PINX1, RB1, TP63, TP53INP1, TOM1L2, BRAF, XPA, LZTS1, POLD1, XPC, PRDX1, AIP, RINT1, CDKN1B,
FAH, BTG3, GTF2IRD1, RET, DCLRE1A, STK11, F3, TSC2, DNAI7, FOXO3, FEN1, USP44, PPARD, GPRC5A, MLH1, TCF7, CDKN1A, NUDT1, SPTBN1, DCC, PRL, MUS81, EXO1, IL6ST, TFF1,
CTNNB1, BUB1B, NR1H4, NBN, SMAD9, FPR2, CBX7, PAX6, PPP2R1A, MSH6, PTPRT, THRB, FANCD2, PMS2, KITLG, SSBP2, CUL9, DRD2, VHL, MCM8, B3GNT6, ENTPD5, AHR, ING2, SMAD4,
MSH2, TPX2, ERRFI1, HELQ, NUAK2, KRAS, PTEN, POMC, PRDM2, APC, BHLHA15, BECN1, CCNDBP1, TRIM24, OGG1, MEN1, TP53, CDK5RAP2, BHMT
